# Conotruncal heart malformations

Organism: Homo sapiens
Source: Enrichr library Rare Diseases GeneRIF Gene Lists
Set type: genes associated with a disease
Resource: https://www.ncbi.nlm.nih.gov/gene/about-generif

Genes (31):
- MTRR (5-methyltetrahydrofolate-homocysteine methyltransferase reductase)
- GATA6 (GATA binding protein 6)
- MTHFR (methylenetetrahydrofolate reductase)
- JMJD1C (jumonji domain containing 1C)
- RREB1 (ras responsive element binding protein 1)
- VEGFA (vascular endothelial growth factor A)
- TGFB2 (transforming growth factor beta 2)
- NKX2-6 (NK2 homeobox 6)
- TGFB1 (transforming growth factor beta 1)
- SHMT1 (serine hydroxymethyltransferase 1)
- RIOX2 (ribosomal oxygenase 2)
- WNT5A (Wnt family member 5A)
- NOS3 (nitric oxide synthase 3)
- SIX1 (SIX homeobox 1)
- GATA4 (GATA binding protein 4)
- EYA1 (EYA transcriptional coactivator and phosphatase 1)
- CCL2 (C-C motif chemokine ligand 2)
- TYMS (thymidylate synthetase)
- GCLM (glutamate-cysteine ligase modifier subunit)
- DHFR (dihydrofolate reductase)
- TBX1 (T-box transcription factor 1)
- CBS (cystathionine beta-synthase)
- CHD7 (chromodomain helicase DNA binding protein 7)
- TGFBR2 (transforming growth factor beta receptor 2)
- ZFPM2 (zinc finger protein, FOG family member 2)
- BHMT (betaine--homocysteine S-methyltransferase)
- TCN2 (transcobalamin 2)
- KMT2D (lysine methyltransferase 2D)
- KDM7A (lysine demethylase 7A)
- MTR (5-methyltetrahydrofolate-homocysteine methyltransferase)
- NNMT (nicotinamide N-methyltransferase)
